# Prenatal Exposure Delayed Effects

Organism: Rattus norvegicus
Source: Rat Genome Database disease ontology annotations
Evidence codes: IAGP association of genotype and phenotype; IDA direct assay; IEP expression pattern; IPI physical interaction; ISO sequence orthology

The consequences of exposing the FETUS in utero to certain factors, such as NUTRITION PHYSIOLOGICAL PHENOMENA; PHYSIOLOGICAL STRESS; DRUGS; RADIATION; and other physical or chemical factors. These consequences are observed later in the offspring after BIRTH.

Genes annotated directly (61):
- Ngf (nerve growth factor): IEP PMID:24334784
- Agtr2 (angiotensin II receptor, type 2): treatment, IEP PMID:32604820
- Per2 (period circadian regulator 2): IEP PMID:16686691
- Pon1 (paraoxonase 1): ISO from CTD PMID:25463530
- Ccn2 (cellular communication network factor 2): ISO from CTD PMID:21258935
- Bmp2 (bone morphogenetic protein 2): ISO from CTD PMID:29800642
- Ace (angiotensin I converting enzyme): treatment, IEP PMID:30127255
- Per1 (period circadian regulator 1): IEP PMID:16686691
- Slc6a4 (solute carrier family 6 member 4): sexual dimorphism, IAGP PMID:26180184; IEP PMID:26180184
- Cbs (cystathionine beta synthase): sexual dimorphism, IEP PMID:26180184
- Ogg1 (8-oxoguanine DNA glycosylase): ISO from CTD PMID:18768699
- Lep (leptin): IEP PMID:29089335
- Crhr1 (corticotropin releasing hormone receptor 1): sexual dimorphism, IEP PMID:29990678
- Ahr (aryl hydrocarbon receptor): treatment, IEP PMID:30127255; IEP PMID:31489946
- Myod1 (myogenic differentiation 1): ISO from CTD PMID:21258934
- Drd3 (dopamine receptor D3): IEP PMID:31417344
- Fgf2 (fibroblast growth factor 2): ISO from CTD PMID:19014962
- Egr1 (early growth response 1): IEP PMID:26180184
- Cyp2e1 (cytochrome P450, family 2, subfamily e, polypeptide 1): IEP PMID:22781937
- Ren (renin): treatment, IEP PMID:30127255; IEP PMID:32604820
- Arnt (aryl hydrocarbon receptor nuclear translocator): treatment, IEP PMID:31489946
- Mat2a (methionine adenosyltransferase 2A): sexual dimorphism, IEP PMID:26180184
- Agt (angiotensinogen): treatment, IEP PMID:32604820
- Il6 (interleukin 6): sexual dimorphism, IEP PMID:29089335
- Fosb (FosB proto-oncogene, AP-1 transcription factor subunit): ISO from CTD PMID:26411935
- Ank3 (ankyrin 3): ISO PMID:31372216 | susceptibility, ISO PMID:27824361
- Notch2 (notch receptor 2): ISO from CTD PMID:32715474
- Cyp2d4 (cytochrome P450, family 2, subfamily d, polypeptide 4): ISO from CTD PMID:15570195
- Mas1 (MAS1 proto-oncogene, G protein-coupled receptor): treatment, IEP PMID:32604820
- Agtr1a (angiotensin II receptor, type 1a): treatment, IEP PMID:30127255
- Tph2 (tryptophan hydroxylase 2): IEP PMID:36495386
- Ntrk2 (neurotrophic receptor tyrosine kinase 2): IEP PMID:33915201; IEP PMID:34547370
- Nos1 (nitric oxide synthase 1): treatment, IEP PMID:31489946
- Nr3c2 (nuclear receptor subfamily 3, group C, member 2): IEP PMID:16925589 | sexual dimorphism, IEP PMID:23579081; IEP PMID:26180184; IEP PMID:26342748; 1 more
- Sigmar1 (sigma non-opioid intracellular receptor 1): ISO from CTD PMID:15451042
- Atm (ATM serine/threonine kinase): ISO from CTD PMID:21177254
- Tacr3 (tachykinin receptor 3): IEP PMID:31417344
- Cyp1a1 (cytochrome P450, family 1, subfamily a, polypeptide 1): treatment, IEP PMID:30127255; IEP PMID:31489946
- Creb1 (cAMP responsive element binding protein 1): IDA PMID:33915201
- Nos3 (nitric oxide synthase 3): treatment, IEP PMID:31489946
- Ahrr (aryl-hydrocarbon receptor repressor): treatment, IEP PMID:30127255; IEP PMID:31489946; IEP PMID:32604820
- Pomc (proopiomelanocortin): IEP PMID:16686691 | sexual dimorphism, IDA PMID:22622000; IDA PMID:35143549
- Ppara (peroxisome proliferator activated receptor alpha): treatment, IEP PMID:31489946
- Nr3c1 (nuclear receptor subfamily 3, group C, member 1): IDA PMID:28086911; IDA PMID:35661969; IEP PMID:31417344; 1 more | sexual dimorphism, IEP PMID:15940294; IEP PMID:26180184; IEP PMID:29251811; 4 more | treatment, IEP PMID:25442671
- Cartpt (CART prepropeptide): IEP PMID:30825582
- Gria1 (glutamate ionotropic receptor AMPA type subunit 1): IEP PMID:25129673
- Nrgn (neurogranin): IEP PMID:17579784
- Adora1 (adenosine A1 receptor): ISO from CTD PMID:19092996
- Adh4 (alcohol dehydrogenase 4 (class II), pi polypeptide): IEP PMID:22781937
- Asip (agouti signaling protein): ISO from CTD PMID:32937126
- Agtr1b (angiotensin II receptor, type 1b): ISO from CTD PMID:22728133
- Ace2 (angiotensin converting enzyme 2): treatment, IEP PMID:32604820
- Atp6ap2 (ATPase H+ transporting accessory protein 2): treatment, IEP PMID:32604820
- Gria2 (glutamate ionotropic receptor AMPA type subunit 2): IEP PMID:25129673; IEP PMID:26305322; IPI PMID:26305322
- Maoa (monoamine oxidase A): ISO from CTD PMID:22340208
- Mthfr (methylenetetrahydrofolate reductase): sexual dimorphism, IEP PMID:26180184
- Bdnf (brain-derived neurotrophic factor): IEP PMID:18262500; IEP PMID:32497709; IEP PMID:33915201; 1 more | sexual dimorphism, IEP PMID:26180184 | treatment, IEP PMID:25442671
- Tnf (tumor necrosis factor): IEP PMID:29089335
- Mtr (5-methyltetrahydrofolate-homocysteine methyltransferase): sexual dimorphism, IEP PMID:26180184
- Per3 (period circadian regulator 3): IEP PMID:16686691
- Adam10 (ADAM metallopeptidase domain 10): ISO from CTD PMID:32715474

Identifier: DOID:9001234
Synonyms: Late Effects, Prenatal Exposure
Parent terms: is a Prenatal Injuries
